Organism: Mus musculus
Source: miEAA, GO Annotations indirect mature

microRNAs (10):
- mmu-miR-224-5p
- mmu-miR-504-5p
- mmu-miR-3971
- mmu-miR-709
- mmu-miR-150-5p
- mmu-miR-125b-2-3p
- mmu-miR-106b-5p
- mmu-miR-344f-5p
- mmu-miR-455-3p
- mmu-miR-138-5p

microRNA set: rhombomere 5 formation (GO:0021666)
